# Spina bifida

Organism: Homo sapiens
Source: Enrichr library Rare Diseases AutoRIF ARCHS4 Predictions
Set type: genes associated with a disease
Resource: https://amp.pharm.mssm.edu/geneshot/

Genes (200):
MGAT4B, RANGAP1, HNRNPL, FAM120A, RRBP1, UPF1, CEP170B, DAG1, SDF4, MAZ, PLXNB2, DDX42, ZNF664, NFE2L1, GATAD2A, NCOR2, LSR, PHRF1, LAMB2, CNOT12, PTPN23, CHD4, SCRIB, MOGS, TRIM28,
KIF1C, USP5, GANAB, PRKCSH, GTF3C1, CLUH, ZDHHC5, DAB2IP, BAG6, MINK1, APH1A, EPHX1, HCFC1, HDGF, CTNNA1, PTPN11, KDM5C, NHSL3, MLEC, PTPA, PRPF19, LARP1, TJP2, AKT1, NUMA1,
INTS1, SEC61A1, KPNB1, CAPNS1, INPPL1, CNOT1, ATP2A2, TAF15, EPS8L2, SLC12A4, ICMT, FUBP3, SLC4A2, GNA11, LMNB2, LONP1, NACC1, CERS2, CALR, FLNB, HTT, BOK, SLC39A7, U2AF2, CCDC85C,
SMG5, HNRNPUL1, NUCB1, SEC16A, TRRAP, KHSRP, STEAP3, ZNF768, ARHGEF11, AKT1S1, P4HB, HNRNPU, PSMD3, EPHB4, PCK2, TBC1D9B, SBF1, UBE3C, PTMS, CTNND1, PLCB3, DDB1, CARM1, STRN4, SENP3,
SUPT6H, TRAF7, HIRA, CDC42EP1, SLC39A14, ARHGAP35, PKM, COL18A1, PRRC2A, NPLOC4, AARS1, BSG, ATN1, HDLBP, OSBP, NELFB, ZC3H7B, INF2, SLC27A4, VARS1, EEF2, CDC42BPB, ACIN1, PTBP1, CLPTM1,
EIF3B, ARFGAP1, CCAR2, UBR4, GIPC1, GPR107, VAV2, GNB1, PDIA4, NDST1, RAD23B, GLYR1, RCC2, GCN1, ATXN2L, PCNX3, SMPD4, TAOK2, MYBBP1A, MEGF8, FAM168B, PRPF8, GLUD1, ILF3, SURF4,
GBF1, CENPB, MPRIP, TM9SF3, MYO1C, INCENP, SCAF1, CANX, FBXL19, BCAR1, PRRC2B, HUWE1, ERF, ILRUN, JPT2, ADIPOR2, PCYT2, PTPRF, LZTS2, NEURL4, LRP5, TM9SF4, IPO7, AHCY, LRRC59,
SSRP1, DYNC1H1, ATP1A1, BLTP2, CHERP, EIF4G1, SACK1H, ANKRD52, SLC1A5, ATXN7L3, HYOU1, NOP9, SREBF2, CLTC, SNX33, NOMO1, DVL3, CMTM4, ABL1, SLC7A1, ATRN, ALDH4A1, AP3D1, TMEM63B, ACTN4
